Organism: Homo sapiens
Source: Gene Ontology annotations
Aspect: biological process
Evidence codes: IDA direct assay; IEA electronic annotation; ISS sequence or structural similarity

Genes annotated directly (4):
- MEF2C (myocyte enhancer factor 2C): involved in, IDA PMID:21556048
- MIR1-1 (microRNA 1-1): involved in, ISS
- BMAL1 (basic helix-loop-helix ARNT like 1): involved in, ISS
- GPC1 (glypican 1): involved in, ISS; IEA

Further genes annotated to more specific terms (5):
- CYP26B1 (cytochrome P450 family 26 subfamily B member 1)
- KAT8 (lysine acetyltransferase 8)
- MCUB (mitochondrial calcium uniporter dominant negative subunit beta)
- RBM24 (RNA binding motif protein 24)
- TBX1 (T-box transcription factor 1)

GO term: positive regulation of skeletal muscle cell differentiation
Any process that activates or increases the frequency, rate or extent of skeletal muscle cell differentiation.
Identifier: GO:2001016
Parent terms: is a positive regulation of cell differentiation; is a regulation of skeletal muscle cell differentiation
Regulates: positively regulates skeletal muscle cell differentiation
Child terms with annotated genes: positive regulation of skeletal muscle satellite cell differentiation (2); positive regulation of skeletal muscle fiber differentiation (3)
